# GTPase activating protein binding

Organism: Mus musculus
Source: Gene Ontology annotations
Aspect: molecular function
Evidence codes: IBA biological aspect of ancestor; IDA direct assay; IEA electronic annotation; IMP mutant phenotype; IPI physical interaction; ISO sequence orthology

Binding to a GTPase activating protein.

Genes annotated directly (12):
- Nkiras2 (NFKB inhibitor interacting Ras-like protein 2): enables, IPI with Ralgapa2 (has input Ralgapa2) PMID:25220458; IPI with Ralgapa1 (has input Ralgapa1) PMID:25220458; IBA
- Fmnl2 (formin-like 2): enables, IEA
- Tubb5 (tubulin, beta 5 class I): enables, ISO; IEA
- Rgs14 (regulator of G-protein signaling 14): enables, IPI with Gnao1 PMID:10926822; IPI with UniProtKB:P10824 PMID:17635935
- Gapvd1 (GTPase activating protein and VPS9 domains 1): enables, IMP PMID:17189207; IEA; ISO
- Fmnl1 (formin-like 1): enables, IDA PMID:21148482; IEA; ISO
- Nkiras1 (NFKB inhibitor interacting Ras-like protein 1): enables, IPI with Ralgapa2 (has input Ralgapa2) PMID:25220458; IPI with Ralgapa1 (has input Ralgapa1) PMID:25220458; IBA
- Plcd1 (phospholipase C, delta 1): enables, IEA; ISO
- Mex3b (mex3 RNA binding family member B): enables, IPI with Rap1gap (has input Rap1gap) PMID:24803656
- Arhgap35 (Rho GTPase activating protein 35): enables, ISO; IEA
- Plxnb1 (plexin B1): enables, IPI with UniProtKB:Q7TQK9 PMID:22019888; IPI with Arhgef12 PMID:22019888
- Fmnl3 (formin-like 3): enables, IDA PMID:21148482; IEA

Genes annotated directly: enables, ISO (9):
Akt1 Camk2a Cdh1 Gnai1 Gnai3 Gnao1 Gnb5 Pin1 Pin1rt1

Identifier: GO:0032794
Synonyms: GAP binding
Parent terms: is a protein binding
